Organism: Homo sapiens
Source: miEAA, miRTarBase mature

microRNAs (3):
hsa-miR-1-3p, hsa-miR-181a-5p, hsa-miR-624-3p

microRNA set: PTPN22
